Transcription factor: CENPB (centromere protein B)
Species: Homo sapiens
Database: ChEA3 tissue library, circulatory
Content: genes co-expressed with the factor in samples of this tissue

Co-expressed genes (300):
RPS6KA4, PTGES2, DVL1, USP5, SLC66A2, FPGS, FBXW5, NDUFV1, PRMT1, TUBGCP2, RNF220, PPP2R1A, PUF60, PYCR3, GCAT, PPAN, NELFB, RUVBL2, WDR46, SLC25A1, ASB13, UQCRC1, UBL4A, LRFN4, LRWD1,
THOP1, CCNQ, DDX41, OGFOD3, UCK1, PHB1, POLD2, AAMP, NR2F6, TBL3, MRPS34, DUS3L, GPS1, TBCB, SLC52A2, CYC1, ENDOG, ERGIC3, THAP4, E4F1, MYG1, FASTKD4, DOHH, ASL, ABCF2,
AGPAT2, GFUS, ERI3, TSEN34, C8orf82, TRIM28, HRAS, ATG101, NELFE, APEH, SLC4A2, B4GALT2, ATAD3A, HGH1, MYO1C, PTPA, CHMP1A, NLE1, WDR18, ARMC6, CTDP1, SKIC2, VPS16, MAF1, STUB1,
KATNB1, MBD3, DDX54, SMPD2, SLC25A10, POLR3H, SLC39A1, KEAP1, C1orf216, EXOC3, DDX49, PDF, CLIP2, KAT5, PEX10, ZMYND19, TAF6L, BRMS1, PTDSS2, SMYD5, GRK6, AHCY, AIP, DEF8, LRRC14,
CLPTM1L, CCDC22, BOP1, SLC25A39, SCYL1, CDK16, RPS5, PSMD8, TUBB3, ALG1, GET3, CCHCR1, STK11IP, SNAP47, PUSL1, DGCR6L, SPR, SSNA1, ABCF3, PPP1R16A, RITA1, CSNK1G2, POR, ZNF668, ADISSP,
AURKAIP1, FKBP8, TWF2, HDAC3, FASTK, MCAT, SLC61A1, HSPBP1, SENP3, PYGB, EIF3I, NUBP2, PRPF6, PCGF1, GSS, RPL8, KTI12, SLC25A1P5, SDHAF1, AXIN1, POLRMT, RRP9, CEP131, SPSB2, SLC27A4,
ANTKMT, UBAC1, EIF6, HDHD5, EIF3G, SPATA2L, STK32C, GRHPR, METRN, CCM2, MRPL28, IDH3B, PSMD4, FAM174C, ARF5, PEX5, IRAK1, IPO4, CPSF4, PLEKHM2, NSMF, INTS11, CDK5, ZNF787, IDH3G,
FZR1, TOMM40, SAC3D1, ERCC1, UBE2S, DEXI, ADRM1, RBM42, PIN1, GRWD1, CHLSN, ABHD12, SLC39A3, MIIP, ZNF511, YIF1B, IMP3, CLTB, IRF3, TMED1, TSR3, BCL7C, CXXC1, RAB34, RNF126,
BSG, GLTPD2, POLR2E, ESRRA, LSM4, RCC1L, NPRL2, EIF3B, SLC66A1, TMUB1, POLD1, ISOC2, TELO2, NOC2L, PDXP, HMG20B, SLC25A11, RNF187, RP11-343C2.11, ALYREF, RALY, PLEKHJ1, DCTN1, NCAPH2, CNIH2,
PDCD6, NAB2, DNPEP, QTRT1, FTSJ1, PPFIA3, NPM3, PRMT5, CTU2, RTEL1, PPP1CA, AC012358.4, KCTD17, LLGL1, MRPL12, GNL1, SURF1, PSMC3, PSMD3, CBX8, SNX8, RING1, TRAP1, RABL6, EXOSC4,
ENTPD6, STOML2, MPG, ACD, YIF1A, NR1H2, RP11-80H5.5, BRAT1, UBE2M, ZGPAT, SHPK, CNTROB, MLST8, LAS1L, PPP2R5D, NME2, DYNC2I2, EEF1D, ABHD16B, MAP2K2, POMGNT2, SLC35H1, ARPC1B, PORCN, MFSD12,
FBXO17, OTUD5, CC2D1B, RNF25, IMPDH1, RPUSD1, TMEM250, MLF2, PPP5C, IMP4, KIAA2013, TSPAN17, RPUSD2, EOLA2, CHST10, FBXO31, DHX16, LRRC46, NT5C3B, TCF25, MRGBP, TEDC2, PEX16, FAM50A, USF2
